Organism: Homo sapiens
Source: miEAA, miRTarBase mature

microRNAs (58):
hsa-miR-6849-3p, hsa-miR-6792-3p, hsa-miR-4667-3p, hsa-miR-1304-3p, hsa-miR-500a-5p, hsa-miR-6833-3p, hsa-miR-495-5p, hsa-miR-3160-5p, hsa-miR-4297, hsa-miR-4762-3p, hsa-miR-525-5p, hsa-miR-4769-3p, hsa-miR-2116-3p, hsa-miR-4766-5p, hsa-miR-126-3p, hsa-miR-519d-5p, hsa-miR-5581-5p, hsa-miR-6887-3p, hsa-miR-3614-3p, hsa-miR-6817-3p, hsa-miR-3180-5p, hsa-miR-4469, hsa-miR-501-5p, hsa-miR-3184-3p, hsa-miR-4267,
hsa-miR-520a-5p, hsa-miR-1277-5p, hsa-miR-6873-3p, hsa-miR-532-3p, hsa-miR-6502-3p, hsa-miR-4691-5p, hsa-miR-297, hsa-miR-3691-3p, hsa-miR-7110-3p, hsa-miR-5196-3p, hsa-miR-6807-5p, hsa-miR-1199-5p, hsa-miR-6795-3p, hsa-miR-4303, hsa-miR-1179, hsa-miR-670-3p, hsa-miR-483-3p, hsa-miR-223-5p, hsa-miR-6515-3p, hsa-miR-3924, hsa-miR-567, hsa-miR-5699-5p, hsa-miR-6751-3p, hsa-miR-6749-3p, hsa-miR-6858-3p,
hsa-miR-4257, hsa-miR-1265, hsa-miR-4768-5p, hsa-miR-5011-5p, hsa-miR-6867-5p, hsa-miR-511-3p, hsa-miR-1470, hsa-miR-190a-3p

microRNA set: GRIN2B
